Organism: Caenorhabditis elegans
Source: Alliance of Genome Resources disease annotations
Evidence codes: IEA electronic annotation

Associated genes (1):
- dcr-1 (Death-promoting deoxyribonuclease): implicated via orthology, IEA based on DICER1 (Hsa)

Disease: multinodular goiter
A goiter characterized by a multinodular enlargement of the thyroid gland.
Identifier: DOID:0050489
Parent terms: is a nodular goiter
